# regulation of triglyceride metabolic process

Organism: Sus scrofa
Source: Gene Ontology annotations
Aspect: biological process
Evidence codes: IEA electronic annotation

Any process that modulates the frequency, rate or extent of the chemical reactions and pathways involving triglyceride, any triester of glycerol.

Genes annotated directly (3):
- CIDEB (cell death inducing DFFA like effector b): involved in, IEA
- GNB3 (G protein subunit beta 3): involved in, IEA
- MBOAT7 (membrane bound O-acyltransferase domain containing 7): involved in, IEA

Further genes annotated to more specific terms (19):
PLIN1, TMX1, NR1H3, PNPLA2, SREBF1, THRSP, C3, SIK1, CTDNEP1, PAK4, SCARB1, SLC27A1, APOA5, APOA4, CNEP1R1, ABHD5, APOH, APOC3, KAT5

Identifier: GO:0090207
Parent terms: is a regulation of lipid metabolic process
Regulates: regulates triglyceride metabolic process
Child terms with annotated genes: regulation of triglyceride biosynthetic process (11); regulation of triglyceride catabolic process (7); positive regulation of triglyceride metabolic process (12); negative regulation of triglyceride metabolic process (5)
